RASSF10-DT
Homo sapiens, Enrichr library lncHUB lncRNA Co-Expression

Set type: genes whose expression correlates most with the named gene across public RNA-seq samples
Resource: https://amp.pharm.mssm.edu/lnchub/

Genes (100):
- TP63 (tumor protein p63)
- ELF4 (E74 like ETS transcription factor 4)
- RASSF10 (Ras association domain family member 10)
- PRRG4 (proline rich and Gla domain 4)
- CAPN1 (calpain 1)
- TRIM29 (tripartite motif containing 29)
- STRN (striatin)
- SINHCAF (SIN3-HDAC complex associated factor)
- FHIP1A (FHF complex subunit HOOK interacting protein 1A)
- SACK1B (scaffolding CK1 anchoring protein B)
- TTC22 (tetratricopeptide repeat domain 22)
- KDF1 (keratinocyte differentiation factor 1)
- C6orf132 (chromosome 6 open reading frame 132)
- PLAGL2 (PLAG1 like zinc finger 2)
- ITGA6 (integrin subunit alpha 6)
- SYPL1 (synaptophysin like 1)
- PUM1 (pumilio RNA binding family member 1)
- PARD3 (par-3 family cell polarity regulator)
- TMEM185B (transmembrane protein 185B)
- CSNK2A3 (casein kinase 2 alpha 3)
- SOWAHC (sosondowah ankyrin repeat domain family member C)
- COPB1 (coat protein complex I subunit beta 1)
- ZNF503 (zinc finger protein 503)
- INAVA (innate immunity activator)
- ZDHHC13 (zDHHC palmitoyltransferase 13)
- ILDR1 (immunoglobulin like domain containing receptor 1)
- ZDHHC5 (zDHHC palmitoyltransferase 5)
- API5 (apoptosis inhibitor 5)
- BUB1B-PAK6 (BUB1B-PAK6 readthrough)
- AGRN (agrin)
- AMMECR1 (AMMECR nuclear protein 1)
- KCTD1 (potassium channel tetramerization domain containing 1)
- EHF (ETS homologous factor)
- SEPTIN10 (septin 10)
- BCAM (basal cell adhesion molecule (Lutheran blood group))
- IRF6 (interferon regulatory factor 6)
- ATP6V1B1 (ATPase H+ transporting V1 subunit B1)
- LARGE2 (LARGE xylosyl- and glucuronyltransferase 2)
- MISFA (mitochondrial sheath formation associated)
- RIN2 (Ras and Rab interactor 2)
- EPPK1 (epiplakin 1)
- PLEKHA7 (pleckstrin homology domain containing A7)
- MAP3K21 (mitogen-activated protein kinase kinase kinase 21)
- PTPN3 (protein tyrosine phosphatase non-receptor type 3)
- ZFP64 (ZFP64 zinc finger protein)
- NUAK2 (NUAK family kinase 2)
- ZNF860 (zinc finger protein 860)
- FAR1 (fatty acyl-CoA reductase 1)
- BCL9L (BCL9 like)
- ESRP1 (epithelial splicing regulatory protein 1)
- WT1 (WT1 transcription factor)
- LAMB3 (laminin subunit beta 3)
- PROM2 (prominin 2)
- BTBD10 (BTB domain containing 10)
- SDR42E1 (short chain dehydrogenase/reductase family 42E, member 1)
- PRKCI (protein kinase C iota)
- SCNN1A (sodium channel epithelial 1 subunit alpha)
- DUSP11 (dual specificity phosphatase 11)
- RARG (retinoic acid receptor gamma)
- PSMA1 (proteasome 20S subunit alpha 1)
- KIAA1671 (KIAA1671)
- DSP (desmoplakin)
- RBBP8 (RB binding protein 8, endonuclease)
- CELSR1 (cadherin EGF LAG seven-pass G-type receptor 1)
- PAK6 (p21 (RAC1) activated kinase 6)
- MARK2 (microtubule affinity regulating kinase 2)
- SPTLC1 (serine palmitoyltransferase long chain base subunit 1)
- B3GALT9 (beta-1,3-galactosyltransferase 9)
- ARHGEF35 (Rho guanine nucleotide exchange factor 35)
- SLC30A6 (solute carrier family 30 member 6)
- MPP7 (MAGUK p55 scaffold protein 7)
- CTNND1 (catenin delta 1)
- LAMA5 (laminin subunit alpha 5)
- L2HGDH (L-2-hydroxyglutarate dehydrogenase)
- FAT2 (FAT atypical cadherin 2)
- KCNJ5-AS1 (KCNJ5 antisense RNA 1)
- IFT70B (intraflagellar transport 70B)
- JUP (junction plakoglobin)
- PSMD5 (proteasome 26S subunit, non-ATPase 5)
- PRICKLE3 (prickle planar cell polarity protein 3)
- FZD6 (frizzled class receptor 6)
- SPTY2D1 (SPT2 chromatin protein domain containing 1)
- NHSL3 (NHS like 3)
- MEAK7 (MTOR associated protein MEAK7)
- N4BP1 (NEDD4 binding protein 1)
- PHACTR4 (phosphatase and actin regulator 4)
- ITGB4 (integrin subunit beta 4)
- SACK1H (scaffolding CK1 anchoring protein H)
- PCNX3 (pecanex 3)
- ANKEF1 (ankyrin repeat and EF-hand domain containing 1)
- AJUBA (ajuba LIM protein)
- PTPRF (protein tyrosine phosphatase receptor type F)
- ARHGEF5 (Rho guanine nucleotide exchange factor 5)
- DSG2 (desmoglein 2)
- GPD2 (glycerol-3-phosphate dehydrogenase 2)
- MRPL3 (mitochondrial ribosomal protein L3)
- CDC42BPG (CDC42 binding protein kinase gamma)
- PKP3 (plakophilin 3)
- PLEKHG3 (pleckstrin homology and RhoGEF domain containing G3)
- DSC3 (desmocollin 3)
